GO term: UDP-N-acetylglucosamine-lysosomal-enzyme N-acetylglucosaminephosphotransferase activity
Species: Mus musculus
Database: Gene Ontology annotations
Description: Catalysis of the reaction: UDP-N-acetyl-D-glucosamine + lysosomal-enzyme D-mannose = UMP + lysosomal-enzyme N-acetyl-D-glucosaminyl-phospho-D-mannose.
Identifier: GO:0003976
Parent terms: is a phosphotransferase activity, for other substituted phosphate groups
Aspect: molecular function
Evidence codes: IBA biological aspect of ancestor; IEA electronic annotation; ISO sequence orthology; ISS sequence or structural similarity

Genes annotated directly (3):
- Gnptab (N-acetylglucosamine-1-phosphate transferase, alpha and beta subunits): enables, IEA; ISS; IBA; ISO
- Dpagt1 (dolichyl-phosphate N-acetylglucosaminephosphotransferase 1): enables, IEA; ISS PMID:1323278; ISO PMID:6289658
- Gnptg (N-acetylglucosamine-1-phosphotransferase, gamma subunit): contributes to, ISO
